Nfatc2 (nuclear factor of activated T cells, cytoplasmic, calcineurin dependent 2)
Mus musculus, DoRothEA

Confidence scale: A (highest, curated) to E (lowest, predicted from motifs or co-expression)

Confidence A, positive mode of regulation (10):
Cd40lg, Cdk4, Csf2, Egr3, Foxp3, Ifng, Il2, Il4, Il5, Tert
